glutamate formimidoyltransferase activity
Danio rerio, Gene Ontology annotations

Catalysis of the reaction: 5-formimidoyltetrahydrofolate + L-glutamate = tetrahydrofolate + N-formimidoyl-L-glutamate.

Identifier: GO:0030409
Synonyms: glutamate formiminotransferase activity
Parent terms: is a hydroxymethyl-, formyl- and related transferase activity
Aspect: molecular function
Evidence codes: IBA biological aspect of ancestor; IEA electronic annotation

Genes annotated directly (1):
- ftcd (formimidoyltransferase cyclodeaminase): enables, IEA; IBA
